# Sulfide (HMDB00598)

Organism: Homo sapiens
Source: Enrichr library HMDB Metabolites
Set type: enzymes and proteins linked to a metabolite
Resource: http://www.hmdb.ca/downloads

Genes (53):
ACO1, ACO2, COXFA4, COXFA4L2, ETFDH, FMO3, LIAS, MT-ND1, MT-ND2, MT-ND4, MT-ND4L, MT-ND6, NDUFA1, NDUFA10, NDUFA11, NDUFA12, NDUFA13, NDUFA2, NDUFA3, NDUFA5, NDUFA6, NDUFA7, NDUFA8, NDUFA9, NDUFAB1,
NDUFB1, NDUFB10, NDUFB11, NDUFB2, NDUFB3, NDUFB4, NDUFB5, NDUFB6, NDUFB7, NDUFB8, NDUFB9, NDUFC1, NDUFC2, NDUFS1, NDUFS2, NDUFS3, NDUFS4, NDUFS5, NDUFS6, NDUFS7, NDUFS8, NDUFV1, NDUFV2, NDUFV3, SDHA,
SDHB, SDHC, SDHD
